Organism: Mus musculus
Source: MSigDB 2026.2.Mm, Mammalian Phenotype Ontology

Members (8):
- Cers3 (ceramide synthase 3)
- Krt10 (keratin 10)
- Nipal4 (NIPA-like domain containing 4)
- Pnpla1 (patatin-like phospholipase domain containing 1)
- Ppard (peroxisome proliferator activator receptor delta)
- Slurp1 (secreted Ly6/Plaur domain containing 1)
- St14 (suppression of tumorigenicity 14 (colon carcinoma))
- Zfp750 (zinc finger protein 750)

Set: MP_ABNORMAL_STRATUM_CORNEUM_LIPID_MATRIX_FORMATION
altered lipid composition or intercellular lipid matrix assembly in the stratum corneum, usually resulting in loss of epidermal barrier function; normally, the intercorneocyte lipid matrix consists of a complex lipid mixture of ceramides, cholesterol and long-chain saturated fatty acids that self-assembles into an ordered multilayer structure known as lipid lamellae
Exact source: MP:0009596
